wilms tumor deregulated
Homo sapiens, miEAA, Published Diseases mature

microRNAs (379):
hsa-miR-548a-3p, hsa-miR-517c-3p, hsa-miR-590-5p, hsa-miR-125a-5p, hsa-miR-873-5p, hsa-miR-219a-1-3p, hsa-miR-660-5p, hsa-miR-513a-3p, hsa-miR-920, hsa-miR-484, hsa-miR-223-5p, hsa-miR-892a, hsa-miR-145-5p, hsa-miR-576-5p, hsa-miR-34b-5p, hsa-miR-499a-5p, hsa-miR-23a-3p, hsa-miR-1909-5p, hsa-miR-218-1-3p, hsa-miR-876-3p, hsa-miR-337-5p, hsa-miR-574-3p, hsa-miR-128-3p, hsa-miR-92b-3p, hsa-miR-663a,
hsa-miR-7-2-3p, hsa-miR-548b-5p, hsa-miR-656-3p, hsa-miR-19b-3p, hsa-miR-187-5p, hsa-let-7f-2-3p, hsa-miR-933, hsa-miR-452-5p, hsa-miR-504-5p, hsa-miR-125b-1-3p, hsa-miR-29b-3p, hsa-miR-335-5p, hsa-miR-182-3p, hsa-miR-181c-5p, hsa-miR-219a-5p, hsa-miR-27b-3p, hsa-miR-501-3p, hsa-miR-496, hsa-miR-558, hsa-miR-486-5p, hsa-miR-652-3p, hsa-miR-498-5p, hsa-miR-571, hsa-miR-202-3p, hsa-miR-518f-5p,
hsa-miR-95-3p, hsa-miR-1226-3p, hsa-miR-374b-5p, hsa-miR-1285-3p, hsa-miR-939-5p, hsa-miR-200b-3p, hsa-miR-658, hsa-miR-626, hsa-miR-101-3p, hsa-miR-200b-5p, hsa-miR-519e-5p, hsa-miR-335-3p, hsa-let-7c-5p, hsa-miR-29c-3p, hsa-miR-194-3p, hsa-miR-326, hsa-miR-1225-5p, hsa-miR-99b-5p, hsa-miR-148a-3p, hsa-miR-199a-5p, hsa-miR-639, hsa-miR-382-5p, hsa-miR-384, hsa-miR-548i, hsa-miR-574-5p,
hsa-miR-301a-3p, hsa-miR-106b-5p, hsa-miR-708-5p, hsa-miR-758-3p, hsa-miR-126-3p, hsa-miR-1915-3p, hsa-miR-98-5p, hsa-miR-199b-3p, hsa-miR-185-5p, hsa-miR-30e-3p, hsa-miR-770-5p, hsa-miR-1185-5p, hsa-miR-548g-3p, hsa-miR-1255b-5p, hsa-miR-657, hsa-miR-589-5p, hsa-miR-93-3p, hsa-miR-374a-5p, hsa-miR-379-5p, hsa-miR-320b, hsa-miR-532-5p, hsa-miR-1257, hsa-miR-223-3p, hsa-miR-634, hsa-miR-940,
hsa-miR-20b-5p, hsa-miR-665, hsa-miR-519c-5p, hsa-miR-346, hsa-miR-126-5p, hsa-miR-587, hsa-miR-105-3p, hsa-miR-362-3p, hsa-miR-183-5p, hsa-miR-302a-3p, hsa-miR-520f-3p, hsa-miR-376a-5p, hsa-miR-30a-3p, hsa-miR-624-3p, hsa-miR-876-5p, hsa-miR-432-3p, hsa-miR-320d, hsa-miR-492, hsa-miR-1537-3p, hsa-miR-328-3p, hsa-miR-155-5p, hsa-miR-1227-3p, hsa-miR-548d-3p, hsa-miR-647, hsa-miR-367-5p,
hsa-miR-1263, hsa-miR-125a-3p, hsa-miR-411-5p, hsa-miR-490-3p, hsa-miR-1296-5p, hsa-let-7a-5p, hsa-miR-495-3p, hsa-miR-648, hsa-miR-625-5p, hsa-miR-760, hsa-miR-1911-3p, hsa-miR-135a-3p, hsa-miR-224-5p, hsa-miR-16-5p, hsa-miR-30c-1-3p, hsa-miR-20a-5p, hsa-miR-200c-3p, hsa-miR-1249-3p, hsa-miR-518e-5p, hsa-miR-1207-3p, hsa-miR-573, hsa-miR-1231, hsa-miR-200a-5p, hsa-miR-675-5p, hsa-miR-421,
hsa-miR-450a-5p, hsa-miR-221-3p, hsa-miR-1207-5p, hsa-miR-432-5p, hsa-miR-628-3p, hsa-miR-32-3p, hsa-let-7g-5p, hsa-miR-34b-3p, hsa-miR-339-5p, hsa-let-7d-5p, hsa-miR-103a-3p, hsa-miR-1258, hsa-miR-22-3p, hsa-miR-431-3p, hsa-miR-1914-3p, hsa-miR-576-3p, hsa-miR-548o-3p, hsa-miR-18a-5p, hsa-miR-27a-3p, hsa-miR-890, hsa-miR-606, hsa-miR-15a-5p, hsa-let-7e-3p, hsa-miR-620, hsa-miR-541-5p,
hsa-miR-1279, hsa-miR-1202, hsa-miR-548c-3p, hsa-miR-197-3p, hsa-miR-491-5p, hsa-miR-380-3p, hsa-miR-320c, hsa-miR-936, hsa-miR-598-3p, hsa-miR-204-5p, hsa-miR-1180-3p, hsa-miR-1469, hsa-miR-483-3p, hsa-miR-548j-5p, hsa-miR-1203, hsa-miR-520d-5p, hsa-miR-144-5p, hsa-miR-520d-3p, hsa-miR-106a-5p, hsa-miR-17-5p, hsa-miR-411-3p, hsa-miR-1908-5p, hsa-miR-934, hsa-miR-1233-3p, hsa-miR-1260a,
hsa-miR-539-5p, hsa-miR-1538, hsa-miR-222-3p, hsa-miR-200a-3p, hsa-miR-181b-5p, hsa-miR-339-3p, hsa-miR-454-3p, hsa-miR-193b-3p, hsa-miR-210-3p, hsa-miR-202-5p, hsa-miR-552-3p, hsa-miR-1286, hsa-miR-1909-3p, hsa-miR-214-5p, hsa-miR-301b-3p, hsa-miR-181a-5p, hsa-miR-208b-3p, hsa-miR-26b-3p, hsa-miR-297, hsa-miR-548b-3p, hsa-miR-516a-3p, hsa-miR-330-3p, hsa-miR-1275, hsa-miR-7-5p, hsa-miR-450b-3p,
hsa-miR-519e-3p, hsa-miR-362-5p, hsa-miR-645, hsa-miR-1262, hsa-miR-135a-5p, hsa-miR-497-3p, hsa-miR-1269a, hsa-miR-186-3p, hsa-miR-1267, hsa-miR-296-5p, hsa-miR-525-3p, hsa-miR-21-5p, hsa-miR-610, hsa-miR-380-5p, hsa-miR-532-3p, hsa-miR-152-3p, hsa-miR-302b-5p, hsa-miR-561-3p, hsa-miR-10b-5p, hsa-miR-1303, hsa-miR-518c-5p, hsa-miR-92b-5p, hsa-miR-1305, hsa-miR-1471, hsa-miR-487a-3p,
hsa-miR-216a-5p, hsa-miR-154-3p, hsa-miR-92a-1-5p, hsa-miR-1246, hsa-miR-575, hsa-miR-300, hsa-miR-143-5p, hsa-miR-522-5p, hsa-miR-622, hsa-miR-23a-5p, hsa-let-7i-3p, hsa-miR-548l, hsa-miR-18b-5p, hsa-miR-30e-5p, hsa-miR-580-3p, hsa-miR-24-2-5p, hsa-miR-379-3p, hsa-miR-136-5p, hsa-miR-875-3p, hsa-miR-130b-5p, hsa-miR-1268a, hsa-miR-134-5p, hsa-miR-330-5p, hsa-miR-1321, hsa-miR-1282,
hsa-miR-34c-3p, hsa-miR-1184, hsa-miR-433-3p, hsa-let-7f-5p, hsa-miR-302c-5p, hsa-miR-525-5p, hsa-miR-553, hsa-let-7g-3p, hsa-miR-640, hsa-miR-619-3p, hsa-miR-93-5p, hsa-miR-589-3p, hsa-let-7e-5p, hsa-miR-548f-3p, hsa-miR-615-3p, hsa-miR-99a-3p, hsa-miR-342-3p, hsa-miR-150-5p, hsa-miR-668-3p, hsa-miR-203a-3p, hsa-miR-25-5p, hsa-miR-526b-5p, hsa-miR-374a-3p, hsa-miR-633, hsa-miR-548p,
hsa-miR-34a-5p, hsa-miR-29b-2-5p, hsa-miR-409-3p, hsa-miR-583, hsa-miR-518f-3p, hsa-miR-26b-5p, hsa-miR-616-3p, hsa-miR-582-3p, hsa-miR-423-3p, hsa-miR-766-3p, hsa-miR-611, hsa-miR-885-5p, hsa-miR-655-3p, hsa-miR-523-5p, hsa-miR-92a-3p, hsa-miR-597-5p, hsa-miR-526a-5p, hsa-miR-214-3p, hsa-miR-1225-3p, hsa-miR-520e-3p, hsa-miR-584-5p, hsa-miR-369-5p, hsa-miR-138-2-3p, hsa-miR-1539, hsa-miR-510-5p,
hsa-miR-373-3p, hsa-miR-32-5p, hsa-miR-1247-5p, hsa-miR-345-5p, hsa-miR-638, hsa-miR-545-3p, hsa-let-7i-5p, hsa-miR-1290, hsa-miR-144-3p, hsa-miR-582-5p, hsa-miR-556-3p, hsa-miR-1252-5p, hsa-miR-1278, hsa-miR-744-5p, hsa-miR-516a-5p, hsa-miR-593-3p, hsa-miR-520a-5p, hsa-miR-369-3p, hsa-miR-23b-3p, hsa-miR-1291, hsa-miR-151a-3p, hsa-miR-494-3p, hsa-miR-140-3p, hsa-miR-527, hsa-miR-149-3p,
hsa-miR-363-3p, hsa-miR-767-3p, hsa-miR-1228-5p, hsa-miR-129-2-3p, hsa-miR-130a-3p, hsa-miR-938, hsa-miR-554, hsa-miR-376a-3p, hsa-miR-1261, hsa-miR-1248, hsa-miR-519a-3p, hsa-miR-141-5p, hsa-miR-302c-3p, hsa-miR-18b-3p, hsa-miR-1288-3p, hsa-miR-29a-5p, hsa-miR-1181, hsa-miR-581, hsa-miR-132-5p, hsa-miR-182-5p, hsa-miR-661, hsa-miR-568, hsa-miR-26a-5p, hsa-miR-28-3p, hsa-let-7d-3p,
hsa-miR-410-3p, hsa-miR-557, hsa-miR-423-5p, hsa-miR-186-5p
